Other diseases of lung
Homo sapiens, Enrichr library PheWeb 2019

Set type: genes mapped to variants associated with a trait
Resource: http://pheweb.sph.umich.edu/

Genes (20):
- CSNK2A1 (casein kinase 2 alpha 1)
- TOM1L2 (target of myb1 like 2 membrane trafficking protein)
- RWDD3 (RWD domain containing 3)
- FAT3 (FAT atypical cadherin 3)
- ZNF717 (zinc finger protein 717)
- NKX2-8 (NK2 homeobox 8)
- CTNND2 (catenin delta 2)
- DYNLRB2 (dynein light chain roadblock-type 2)
- ZC3H3 (zinc finger CCCH-type containing 3)
- HRH1 (histamine receptor H1)
- PAPPA (pappalysin 1)
- SFPQ (splicing factor proline and glutamine rich)
- TTC28 (tetratricopeptide repeat domain 28)
- MEF2C (myocyte enhancer factor 2C)
- IRS2 (insulin receptor substrate 2)
- ZMYM1 (zinc finger MYM-type containing 1)
- SEL1L (SEL1L adaptor subunit of SYVN1 ubiquitin ligase)
- INCENP (inner centromere protein)
- EOMES (eomesodermin)
- TMEM132D (transmembrane protein 132D)
